transparency
Homo sapiens, Harmonizome dataset GeneRIF Biological Term Annotations

Set type: biological term
Association: gene-biological term associations from literature-supported statements describing functions of genes
Measurement: association by literature curation

Genes (7):
EPHA2, EFNA5, CHMP4B, FYCO1, BFSP1, GJA8, GJA3
